Disease: Meckel syndrome 5
Species: Danio rerio
Database: Alliance of Genome Resources disease annotations
Description: A Meckel syndrome that has material basis in an autosomal recessive mutation of the RPGRIP1L gene on chromosome 16q12.2.
Identifier: DOID:0070119
Synonyms: Meckel-Gruber syndrome, type 5; Meckel syndrome type 5; MKS5
Parent terms: is a Meckel syndrome; is a polycystic kidney disease; is a Encephalocele
Evidence codes: IEA electronic annotation

Associated genes (1):
- rpgrip1l (RPGRIP1 like): implicated via orthology, IEA based on RPGRIP1L (Hsa)
